Organism: Homo sapiens
Source: Enrichr library lncHUB lncRNA Co-Expression
Set type: genes whose expression correlates most with the named gene across public RNA-seq samples
Resource: https://amp.pharm.mssm.edu/lnchub/

Genes (100):
- AAK1 (AP2 associated kinase 1)
- ACAP2 (ArfGAP with coiled-coil, ankyrin repeat and PH domains 2)
- AGO3 (argonaute RISC catalytic component 3)
- AGO4 (argonaute RISC component 4)
- ANKRD12 (ankyrin repeat domain 12)
- ASH1L (ASH1 like histone lysine methyltransferase)
- ATR (ATR checkpoint kinase)
- BAZ2B (bromodomain adjacent to zinc finger domain 2B)
- BBX (BBX high mobility group box domain containing)
- BICD2 (BICD cargo adaptor 2)
- BLTP1 (bridge-like lipid transfer protein family member 1)
- BNIP2 (BCL2 interacting protein 2)
- BOD1L1 (biorientation of chromosomes in cell division 1 like 1)
- C22orf23 (chromosome 22 open reading frame 23)
- CCNL1 (cyclin L1)
- CENPC (centromere protein C)
- CEP63 (centrosomal protein 63)
- CEP97 (centrosomal protein 97)
- CHD2 (chromodomain helicase DNA binding protein 2)
- CHD9 (chromodomain helicase DNA binding protein 9)
- CSNK1G1 (casein kinase 1 gamma 1)
- DHX36 (DEAH-box helicase 36)
- DICER1 (dicer 1, ribonuclease III)
- DLG1 (discs large MAGUK scaffold protein 1)
- DNAJC13 (DnaJ heat shock protein family (Hsp40) member C13)
- DST (dystonin)
- EP300 (EP300 lysine acetyltransferase)
- ERCC6L2 (ERCC excision repair 6 like 2)
- EXOC6B (exocyst complex component 6B)
- FAT2 (FAT atypical cadherin 2)
- GAPVD1 (GTPase activating protein and VPS9 domains 1)
- GOLGB1 (golgin B1)
- GPATCH8 (G-patch domain containing 8)
- GSK3B (glycogen synthase kinase 3 beta)
- HELZ (helicase with zinc finger)
- HIPK3 (homeodomain interacting protein kinase 3)
- HSPBAP1 (HSPB1 associated protein 1)
- KANSL1 (KAT8 regulatory NSL complex subunit 1)
- KLHL24 (kelch like family member 24)
- KMT2C (lysine methyltransferase 2C)
- KPNA1 (karyopherin subunit alpha 1)
- LNPEP (leucyl and cystinyl aminopeptidase)
- LRCH3 (leucine rich repeats and calponin homology domain containing 3)
- LRRC58 (leucine rich repeat containing 58)
- MACF1 (microtubule actin crosslinking factor 1)
- MAP3K2 (mitogen-activated protein kinase kinase kinase 2)
- MAPKBP1 (mitogen-activated protein kinase binding protein 1)
- MBNL1 (muscleblind like splicing regulator 1)
- MSL2 (MSL complex subunit 2)
- MTMR3 (myotubularin related protein 3)
- MYCBP2 (MYC binding protein 2)
- NIPBL (NIPBL cohesin loading factor)
- NPHP3 (nephrocystin 3)
- NSUN3 (NOP2/Sun RNA methyltransferase 3)
- PCNX1 (pecanex 1)
- PCYT1A (phosphate cytidylyltransferase 1A, choline)
- PHC3 (polyhomeotic homolog 3)
- PIAS1 (protein inhibitor of activated STAT 1)
- PIK3R4 (phosphoinositide-3-kinase regulatory subunit 4)
- RASA2 (RAS p21 protein activator 2)
- RBM33 (RNA binding motif protein 33)
- RC3H1 (ring finger and CCCH-type domains 1)
- RC3H2 (ring finger and CCCH-type domains 2)
- REL (REL proto-oncogene, NF-kB subunit)
- REV1 (REV1 DNA directed polymerase)
- RFX7 (regulatory factor X7)
- RICTOR (RPTOR independent companion of MTOR complex 2)
- RNF111 (ring finger protein 111)
- SENP5 (SUMO specific peptidase 5)
- SENP7 (SUMO specific peptidase 7)
- SETX (senataxin)
- SHPRH (SNF2 histone linker PHD RING helicase)
- SLC12A6 (solute carrier family 12 member 6)
- SLC25A36 (solute carrier family 25 member 36)
- SLC49A4 (solute carrier family 49 member 4)
- SMG1 (SMG1 nonsense mediated mRNA decay associated PI3K related kinase)
- SON (SON DNA and RNA binding protein)
- SPEN (spen family transcriptional repressor)
- STAG1 (STAG1 cohesin complex component)
- TCP11L2 (t-complex 11 like 2)
- TET2 (tet methylcytosine dioxygenase 2)
- TET3 (tet methylcytosine dioxygenase 3)
- TNRC6B (trinucleotide repeat containing adaptor 6B)
- TSSK4 (testis specific serine kinase 4)
- TTBK2 (tau tubulin kinase 2)
- UBXN7 (UBX domain protein 7)
- USF3 (upstream transcription factor family member 3)
- USP31 (ubiquitin specific peptidase 31)
- USP34 (ubiquitin specific peptidase 34)
- VPS8 (VPS8 subunit of CORVET complex)
- WASF2 (WASP family member 2)
- WDFY2 (WD repeat and FYVE domain containing 2)
- XRN1 (5'-3' exoribonuclease 1)
- ZBTB11 (zinc finger and BTB domain containing 11)
- ZBTB34 (zinc finger and BTB domain containing 34)
- ZBTB43 (zinc finger and BTB domain containing 43)
- ZNF148 (zinc finger protein 148)
- ZNF236 (zinc finger protein 236)
- ZNF264 (zinc finger protein 264)
- ZXDC (ZXD family zinc finger C)

Gene list: LINC02035
